Compound: vadadustat
Species: Homo sapiens
Database: DrugCentral

Targets (6):
- EGLN1 (egl-9 family hypoxia inducible factor 1): inhibitor; mechanism of action; pIC50 7.81; enzyme
- HIF1AN (hypoxia inducible factor 1 subunit alpha inhibitor): pIC50 4.54; enzyme
- EGLN2 (egl-9 family hypoxia inducible factor 2): inhibitor; mechanism of action; pIC50 7.93; enzyme
- OGFOD1 (2-oxoglutarate and iron dependent oxygenase domain containing 1): pIC50 5.85; unclassified
- VEGFA (vascular endothelial growth factor A): pEC50 5.12; secreted
- EGLN3 (egl-9 family hypoxia inducible factor 3): inhibitor; mechanism of action; pIC50 8.12; enzyme
